# GMP biosynthetic process (GO:0006177)

Organism: Drosophila melanogaster
Source: FlyEnrichr library GO Biological Process GeneRIF
Set type: genes linked to the term through PubMed papers that mention both

Genes (9):
- for (foraging)
- ci (cubitus interruptus)
- sog (short gastrulation)
- Gyc76C (Guanylyl cyclase at 76C)
- cN-IIIB (cytosolic 5'-nucleotidase IIIB)
- FMRFa (FMRFamide)
- Usp7 (Ubiquitin-specific protease 7)
- G9a (G9a)
- PlexA (Plexin A)
